Organism: Homo sapiens
Source: ChEA3 tissue library, circulatory
Content: genes co-expressed with the factor in samples of this tissue

Co-expressed genes (300):
HOXA9, MFNG, ABI3, ARHGEF15, IGF2BP1, HHEX, NEFH, HMGA1, ICAM2, PRXL2A, ERG, HOXA7, FGD5, ZC4H2, ESAM, NUP62, GPR143, HOXD4, ALX1, SLC29A1, GRAP, NSD2, HOXA4, SHROOM2, RHOJ,
TEAD2, GPSM3, CCNJL, HOXB7, TMEM109, ZMYND8, MAP4K2, ILF3, GNAI2, TMEM88, NOS3, SH2B3, GLYR1, ANKRD33, SOX18, CDH5, NECTIN1, HNRNPUL1, DMTN, PSMC1P1, NSMCE4A, ECE1, HOXA10, CTCF, TMEM255B,
HOXA6, TIPE1, ZNF618, LYL1, SLC45A3, PRR29, SMARCA4, ARHGAP17, HOXA2, PHF19, SH2D3C, CYP26A1, GBGT1, GOLM1, PARVB, GIT1, GIMAP6, EPHB2, AMPH, SIPA1, UBQLN4P1, ADAM15, ARAP3, FAM43A, CARD11,
ARSL, ECSCR, MEX3A, ROBO4, CBX2, IPO9, ALDH1A2, HOXA1, BCL6B, DIPK2B, PKN3, TMEM39B, SOX7, DNAAF5, RASIP1, KHSRP, LIMD2, HOXB4, GIMAP4, NRARP, TAMALIN, CNRIP1, MAP3K3, FAM74A3, RP11-1166P10.1,
PPM1F, TTLL4, SEMA3F, E2F8, SMARCC2, RP11-506K19.1, TSPAN14, ATXN7L3, TXNRD2, HOXA11, CCM2L, TAL1, CTBP2, S100A16, MAP3K11, OR7E14P, ST6GAL1, REPIN1, MAML3, PARP1, MED24, NBEAL2, EHD4, PLXND1, TXNDC5,
EPS8L1, GTF3C2, HOXB6, CLEC14A, MDFI, FKBP1A, PLCG1, CAPN11, DIPK1B, FRAT2, GIMAP8, RAB15, ZSCAN16, TMEM82, SMARCD1, ACIN1, SPAAR, CCDC178, AC009336.19, SHE, B3GNT8, CASC3, ENG, HOXD8, GATA2,
EFNA4, SEMA6B, GIMAP1, CBX1, FBXL19, ZCCHC3, TGM2, RBMXL2, ELAVL1, STEAP1B, PLAAT1, CCNJ, NRGN, TIE1, MSMP, NLRP2, TRAF7, VSIG2, BCAR1, RP11-864I4.1, KHDRBS1, PXN, GFOD2, PDGFB, CLEC12B,
GGA3, MARCKSL1, E2F4, WDFY4, JUP, GMPR, TDRD10, FHOD1, STYK1, FRAT1, SNCA, DDX39A, SPNS2, LMNB1, TP53, ELF4, RAPGEF1, C1orf115, ADGRG1, CLEC1A, FAM78A, HYAL2, MTUS1, TSPAN15, TOMM40L,
GSDMC, SMARCC1, HCFC1, RP11-435F17.3, MOV10, TRIM47, FRMD4B, HNRNPC, CPT1A, TUBGCP3, RAB35, ZCCHC18, JADE3, SPINDOC, SLC16A13, TGFB1, GNG11, FAM171A1, NRROS, CYTH2, SEC14L1, TFDP1, OR1L8, VPS72, ZC3H4,
PLPP4, HECTD3, HTR1B, PRICKLE1, INTS9, SPATA12, PRR14, NHSL2, HIP1R, CMIP, DOCK6, TRPV4, MSN, DAB2IP, EFNA2, CALM3, IGF2BP3, CLDN7, ZDHHC13, ANP32A, AGAP3, HMGN2P15, PRXL2B, DCAF7, FAR2,
WASF2, SMAD1, RNF10, LYPD6, FAM124B, CASP7, UBQLN4, HOXB3, KIAA1671, RBMX, PCDHAC2, ODAD2, SF3A2, CAVIN2, ZNF438, ZFYVE19, SSBP4, KDM8, MDC1, PBX2, SH3TC1, TGFBRAP1, ROM1, DBF4P1, MMRN2,
TPM3, RALB, FOXM1, HCLS1, CASP6, PPM1G, L3MBTL3, XXYLT1, SCARF1, SHANK3, LRRC3, TRBJ2-2, MEPCE, ZMYM3, AC255361.1, INKA1, CS, CD79B, PIAS4, XRCC1, PRPSAP1, STMN1, TRIM65, SEMA6C, NDE1

Transcription factor: ISL1 (ISL LIM homeobox 1)
